cell communication
Sus scrofa, Gene Ontology annotations

Any process that mediates interactions between a cell and its surroundings. Encompasses interactions such as signaling or attachment between one cell and another cell, between a cell and an extracellular matrix, or between a cell and any other aspect of its environment.

Identifier: GO:0007154
Parent terms: is a cellular process
Child terms with annotated genes: signal transduction (4515); cell-cell signaling (320); axon target recognition (1); cell communication by electrical coupling (6); transmission of nerve impulse (25); extracellular matrix-cell signaling (3); cell communication involved in cardiac conduction (18)
Aspect: biological process
Further genes annotated only to more specific terms: 4655
Evidence codes: IEA electronic annotation

Genes annotated directly: involved in, IEA (56):
- GJA8 (gap junction protein alpha 8)
- GRM4 (glutamate metabotropic receptor 4)
- AGRN (agrin)
- ACVR2A (activin A receptor type 2A)
- GJB5 (gap junction protein beta 5)
- SLC8A3 (solute carrier family 8 member A3)
- GHSR (growth hormone secretagogue receptor)
- GRM6 (glutamate metabotropic receptor 6)
- RAB11FIP2 (RAB11 family interacting protein 2)
- EFNA5 (ephrin A5)
- SLC8A2 (solute carrier family 8 member A2)
- GJB6 (gap junction protein beta 6)
- CNR2 (cannabinoid receptor 2)
- CNR1 (cannabinoid receptor 1)
- DLL4 (delta like canonical Notch ligand 4)
- EFNA4 (ephrin A4)
- GJC3 (gap junction protein gamma 3)
- CACNA1D (calcium voltage-gated channel subunit alpha1 D)
- DLL1 (delta like canonical Notch ligand 1)
- EFNA2 (ephrin A2)
- GJB4 (gap junction protein beta 4)
- JAG1 (jagged canonical Notch ligand 1)
- GPER1 (G protein-coupled estrogen receptor 1)
- CPE (carboxypeptidase E)
- GJA10 (gap junction protein alpha 10)
- NOS1 (nitric oxide synthase 1)
- MLNR (motilin receptor)
- GJA5 (gap junction protein alpha 5)
- NTRK3 (neurotrophic receptor tyrosine kinase 3)
- GJC2 (gap junction protein gamma 2)
- GJA1 (gap junction protein alpha 1)
- GRM7 (glutamate metabotropic receptor 7)
- GJB3 (gap junction protein beta 3)
- FRAS1 (Fraser extracellular matrix complex subunit 1)
- GJE1 (gap junction protein epsilon 1)
- TSPAN32 (tetraspanin 32)
- GRM8 (glutamate metabotropic receptor 8)
- ADGRV1 (adhesion G protein-coupled receptor V1)
- GJB7 (gap junction protein beta 7)
- FSHB (follicle stimulating hormone subunit beta)
- GJA9 (gap junction protein alpha 9)
- GJA3 (gap junction protein alpha 3)
- GJD4 (gap junction protein delta 4)
- JAG2 (jagged canonical Notch ligand 2)
- PDGFB (platelet derived growth factor subunit B)
- ATP1A2 (ATPase Na+/K+ transporting subunit alpha 2)
- GJB2 (gap junction protein beta 2)
- ITGB4 (integrin subunit beta 4)
- ACVR2B (activin A receptor type 2B)
- SLC8A1 (solute carrier family 8 member A1)
- FREM1 (FRAS1 related extracellular matrix 1)
- GJA4 (gap junction protein alpha 4)
- GJC1 (gap junction protein gamma 1)
- GJB1 (gap junction protein beta 1)
- GJD2 (gap junction protein delta 2)
- FREM2 (FRAS1 related extracellular matrix 2)
